Organism: Homo sapiens
Source: DisGeNET, all sources
Class: Disease or Syndrome

Score below 0.1, mostly text-mined (7):
- CD44 (CD44 molecule (IN blood group))
- ATN1 (atrophin 1)
- HMGB1 (high mobility group box 1)
- SRGN (serglycin)
- SMUG1 (single-strand-selective monofunctional uracil-DNA glycosylase 1)
- IL22 (interleukin 22)
- IL21 (interleukin 21)

Disease: Chondritis
UMLS: C0008439
